# organelle membrane contact site

Organism: Homo sapiens
Source: miEAA, miRPathDB GO Cellular component mature

microRNAs (2):
- hsa-miR-4424
- hsa-miR-601
